Organism: Homo sapiens
Source: Alliance of Genome Resources disease annotations
Evidence codes: IAGP association of genotype and phenotype

Associated genes (1):
- CYLD (CYLD lysine 63 deubiquitinase): implicated, IAGP

Disease: multiple familial trichoepithelioma 1
A facial dermatosis that has material basis in heterozygous mutation in the CYLD gene on chromosome 16q12.
Identifier: DOID:0061187
Synonyms: Brooke-Fordyce trichoepitheliomas; EAC; epithelioma adenoides cysticum of Brooke; hereditary multiple benign cystic epithelioma; MFT1
Parent terms: is a autosomal dominant disease; is a facial dermatosis
